Fetal Development-L2-Liver-Lymphoid Cells
Homo sapiens, Enrichr library Azimuth 2023

Set type: marker genes of a cell type
Resource: https://azimuth.hubmapconsortium.org/

Genes (9):
- ARHGAP15 (Rho GTPase activating protein 15)
- HBG2 (hemoglobin subunit gamma 2)
- ALB (albumin)
- NIBAN3 (niban apoptosis regulator 3)
- AFP (alpha fetoprotein)
- PAX5 (paired box 5)
- IKZF3 (IKAROS family zinc finger 3)
- SERPINA1 (serpin family A member 1)
- HBG1 (hemoglobin subunit gamma 1)
